# KU-55933

Organism: Homo sapiens
Source: DSigDB
Evidence: ChEMBL activity

Targets (1):
- ATM (ATM serine/threonine kinase)
